TAU syndrome
Homo sapiens, Enrichr library Rare Diseases AutoRIF ARCHS4 Predictions

Set type: genes associated with a disease
Resource: https://amp.pharm.mssm.edu/geneshot/

Genes (200):
PLEKHM2 GDI1 CTIF OGFR FAM168B NDRG2 TOM1 SRC BCL2L2 RXRA LILRB2 RAB35 SBNO2 SLC36A1 GAS7 CADM3 NACC2 EHD1 HIRA CLCN7 ITPK1 ATP6V0C USF2 KIAA0513 RAB5C
TLN1 TEF PPARD ARHGEF11 DOCK4 SBF1 LAMP1 TMEM63B SREBF2 CMTR1 PI4K2A AGPAT3 MAFG PILRA RASSF4 DLG4 TPCN1 YWHAH SCAF1 MINK1 LMTK3 WBP2 SPHK1 KIAA0930 KIF1A
PSAP CSF1R CLIP2 ATN1 CIC OGFRL1 C1QA DENND5A LRP1 TOLLIP KCNJ9 IFI30 ASPNAT PNPLA6 STK40 STAB1 LILRB4 ABR HTT GNAI2 ARAP1 DYNLL2 CD163 CTSB CCR5
IFNGR2 KCNC3 PFKFB3 SLC15A3 AP1B1 MAP3K10 CD68 SIGLEC1 CHMP4B PI4KA YWHAG EMILIN2 ZNF710 ARF3 GNB1 FAIM2 AGAP3 PLAUR SDF4 TTYH3 HCK PLEKHO2 CAMTA2 IGSF8 ARHGEF2
ATXN7L3 MAN2B1 PPP1R9B RAPGEF1 ATRN RAB7B DNAJB2 MAPK8IP1 GRN SPTAN1 PPP2R5B LYNX1 GRINA NPL DNM1 ATP6V1B2 HCN2 TFE3 CD14 MTSS2 CDC42BPB ADGRB2 CD81 IGF2R GAA
CLSTN3 ZER1 PDXK DAGLA CTSZ RGL1 PICALM ABCD1 CALM3 NCS1 USP12 ICAM1 NINJ1 ARL8A GABBR1 RNF19B ACSL1 TBC1D9B FAM168A CTSD UPF1 ZC3H7B PIP5K1C PPP3R1 SORT1
LGI3 RALGDS MAP7D1 NCDN ACAP3 ABCA2 MTURN ARHGAP31 GNS APLP2 TAOK2 B4GALT5 MYO9B CLPTM1 NUCB1 GPR84 MEGF8 TLR2 MMP19 TMEM127 MYO5A PDZD4 ARHGEF10L TPPP SIRPA
MAPKAPK2 LGMN LMTK1 EPB41L3 DNAJC5 AMPD3 SIGLEC9 TNIP1 IQSEC1 SPTBN4 MGAT1 FAM20C ABHD12 PLD3 CAMKK2 BRSK1 CEBPB ADD1 TP53INP2 PACSIN2 THRA FCGRT PRKACA DCTN1 C1QC
